negative regulation of filamentous growth
Candida dubliniensis CD36, Gene Ontology annotations

Any process that decreases the frequency, rate or extent of the process in which a multicellular organism or a group of unicellular organisms grow in a threadlike, filamentous shape.

Identifier: GO:0060258
Parent terms: is a regulation of filamentous growth; is a negative regulation of growth
Regulates: negatively regulates filamentous growth
Child terms with annotated genes: negative regulation of filamentous growth of a population of unicellular organisms (1)
Aspect: biological process
Evidence codes: IEA electronic annotation

Genes annotated directly (1):
- HSP90 (Hsp90 family chaperone): acts upstream of or within, IEA

Further genes annotated to more specific terms (1):
- NRG1 (Nrg1p)
